# Hemolytic Disorder

Organism: Homo sapiens
Source: Harmonizome dataset DisGeNET Gene-Disease Associations
Set type: disease
Association: gene-disease associations curated from genetic association studies
Measurement: genetic association by data aggregation from genome-wide association and other genetic association studies

Genes (15):
ABO, COL4A1, FLNA, G6PD, GPI, GYPA, GYPB, GYPE, HBA1, HBA2, HP, PIGA, RHD, SLC6A3, SMIM1

Link: https://www.disgenet.org/browser/0/1/0/C1263988
